Organism: Mus musculus
Source: miEAA, miRTarBase mature

microRNAs (4):
- mmu-miR-124-3p
- mmu-miR-291b-3p
- mmu-miR-324-3p
- mmu-miR-9-5p

microRNA set: Rela
